absent maxillary shelf
Mus musculus (genes given as human orthologs), Harmonizome dataset MPO Gene-Phenotype Associations

missing bony projection of the maxilla that normally fuses with palatine shelf to form secondary (hard) palate (Mammalian Phenotype Ontology, MP_0000430)

Link: http://www.informatics.jax.org/searches/Phat.cgi?id=MP:0000430
Set type: phenotype
Association: gene-phenotype associations from phenotyping studies of knockout mice
Measurement: association by various assays depending on phenotype

Genes (9):
- CDON (cell adhesion associated, oncogene regulated)
- DLX2 (distal-less homeobox 2)
- GLI2 (GLI family zinc finger 2)
- HAND2 (heart and neural crest derivatives expressed 2)
- JAG2 (jagged canonical Notch ligand 2)
- MSX1 (msh homeobox 1)
- PAX9 (paired box 9)
- PRRX1 (paired related homeobox 1)
- TGFB2 (transforming growth factor beta 2)
